Pathway: altered Jak-Stat signaling pathway
Species: Homo sapiens
Database: Rat Genome Database Pathway Ontology annotations
Description: Jak-Stat signaling pathways that deviate from what their normal course should be.
Identifier: PW:0000367
Parent terms: is a Jak-Stat signaling pathway; is a altered tyrosine-specific protein kinase mediated signaling pathway; is a altered signaling pathway pertinent to immunity
Evidence codes: TAS traceable author statement

Genes annotated directly (2):
- JAK2 (Janus kinase 2): TAS PMID:12032773
- JAK3 (Janus kinase 3): TAS PMID:12032773
